Varicella
Homo sapiens, miEAA, HMDD precursor

microRNAs (5):
- hsa-mir-122
- hsa-mir-363
- hsa-mir-629
- hsa-mir-197
- hsa-mir-132
